Organism: Homo sapiens
Source: ChEA3 tissue library, liver
Content: genes co-expressed with the factor in samples of this tissue

Co-expressed genes (300):
AC073065.3, NOS1, CYP4F8, SLC19A4P, PPP5D1P, RP11-307A17.2, NPFFR1, AC007040.11, SLC24A4, RPS6KA5, ZNF713, RP4-701O16.5, ZNF382, MORN3, ASB18, AP4S1, TMEM236, RP11-428G5.7, IZUMO2, NEK5, KIF6, ZNF726, RP11-44D5.1, AL049794.1, NOS2P3,
AC016712.1, RP1-217P22.2, C2orf81, MYCBPAP, KIR3DX1, DDX25, OPRD1, SAG, DUSP28, RPL21P135, LRRC74B, SLC7A14, RP5-1000K24.2, CCNB3P1, LDHAL6CP, RP11-169L17.3, MOBP, PINLYP, RP11-402K9.1, ZNF492, KCNA7, ZBTB8B, MRPS17P1, CHST12, SLC35E3,
FAM227A, NANOG, CFAP97D1, FAM186A, RP11-583F2.1, RP11-531F16.3, DMC1, OPHN1, SLC36A2, OR4A14P, OR7D2, MTCO1P25, MGAT4C, SLC9A4, CTD-2206N4.4, PROX2, TMCO2, SLC52A1, ZNF257, GYG2P1, TRIM13, RP11-586D19.1, SPINK9, NDE1P2, GABPB2,
TNFRSF9, ZNF101, RP11-483G21.3, ZNF829, HINFP, DRAXIN, ZNF500, RP11-229P13.2, RP11-484L7.1, TMEM213, RP11-809N15.3, RP11-15G8.1, RP11-648O15.1, HELB, ZNF99, RPL9P32, ICA1L, ZNF506, ZNF793, ZNF850, WDR17, TMEM78, RP11-386I23.1, CCDC122, MEIOC,
HRH4, CFAP107, GUSBP3, RP11-270M14.1, SERTAD4BP, HTN1, ARSG, AC010287.1, ZKSCAN3, ADGRD2, PSPN, RP13-130D24.1, ZNF554, MLANA, RPSAP36, ST8SIA5, RP11-1348G14.1, ZNF568, CTC-539A10.7, MCF2L2, ZNF774, RNFT2, CHST6, RP11-570L14.1, STPG1,
RP11-617J18.1, TCF23, RP11-624J6.2, LRRC57, C8orf34, SMAD2, CRLF3, BCAS4, RP11-382D8.5, ZNF716, USP29, ARL17B, LRTOMT, MAK, NOL9, AARD, REXO1L1P, GVQW1, TNRC6B, CRACR2A, GSTO2, AL023875.1, IZUMO1, CFAP251, SIAH3,
CRYBB2P1, TERB1, PCDHGA8, CTB-167G5.6, RPL29P25, SLC14A2, ARHGAP15, CDKAL1, RP11-124L9.1, XRCC2, PDZD9, RP11-455G16.1, ZBTB8A, PLA2G4D, TSPAN10, CYB5R5, ZNF440, AC009967.3, PDCD6IPP2, LRRC36, KCNRG, ZNF665, AL023806.1, ACOXL, WDR31,
ZNF429, MTRFR, SSBP2, AICDA, LINC02898, ZNF843, NIBAN3, CTRC, GSG1, DNAH3, KCNG4, AL365202.1, C22orf39, RP11-767L7.1, SCAI, SIDT1, PCDHA9, RP11-153I24.5, C1orf167, INO80C, AC000367.1, ATP1A4, GLB1L3, RP11-791G16.2, P2RX5-TAX1BP3,
LINS1, HSP90AB4P, ZNF766, RGMA, SLC35D4, CTD-2521M24.4, TADA2A, ZNF8, RP5-1198O20.5, AP004289.1, ZNF439, RAD51D, OR7E94P, ZNF556, SENP5, TEDDM1, TTC7B, PLA2G2C, POU5F2, HNRNPA1P41, TCL1A, TRMT10B, EIF4E, DNAH9, RP11-454F8.2,
AC006042.8, CTD-2301A4.3, GRAMD4P3, DOCK8-AS1, SPATA31G1, FARS2, RD3, ZC3H12D, ZBTB3, ST8SIA1, SPC25, CEP41, RP1-296G17.3, ART3, AC136289.1, SPIB, RP11-77H9.1, GBP6, RP11-44F14.1, TCEANC2, NWD1, KPNA5, AC004813.1, ZNF431, HSP90AB7P,
CYP20A1, CTCFL, GTF2IP11, POLN, EXOSC6, OLA1P3, CEP135, RP11-111M22.2, KLHL33, PDZD7, ATG10, MAS1, ARL11, RP11-271C24.3, ZNF660, ORC4, RGR, RP11-331G2.6, PNLIPRP1, AC008072.1, RLN1, AC017081.1, AC017081.3, SDHAF2, HMGB1P8,
ATP9B, RP11-2I17.1, GPR82, ZNF490, H2BC12L, C2CD3, CEP68, AP006285.1, AP006285.2, ZNF347, RP5-961K14.2, SYCP1, CCDC30, INSYN1, AFG2A, PAX5, HTR3B, RP11-1016B18.1, RP11-114G11.3, C4orf36, MDM4, TMEM67, ADAM29, KCNJ14, WDR93

Transcription factor: ZNF835 (zinc finger protein 835)
